# ADCK2 (aarF domain containing kinase 2)

Organism: Homo sapiens
Source: KEA3, ARCHS4.coexp library
Content: genes co-expressed with the kinase across public RNA-seq samples

Co-expressed genes (300):
GAGE12J ATAD3A DAZAP1 GAGE2E SCARB1 SLC52A2 CD81 MFSD12 TSPAN17 USP5 DCAF15 MTA2 PTGES2 KLF16 HMG20B RPS6KA4 PLXNB2 XAB2 ADAM15 MREG JADE2 KDM5C CHERP ZNF768 NFE2L1
CSK AKT1 LRRC59 YKT6 ERF RAB35 SART1 LMF2 DPP7 SLC16A6 HDGF ST3GAL4 DNAJC5 MEN1 PCNX3 HNRNPL OGFR AKT1S1 PPARD CSNK1G2 MAP3K11 GPAA1 SCRIB SSRP1 SLC25A10
BRAF TOMM40 EML3 SEC61A1 THOP1 LAMP1 PIEZO1 BOP1 ITPR3 APH1A HNRNPUL1 ZNF282 CAPNS1 GNB2 WDR81 NELFB ATXN7L3 SCAF1 MFN2 SCYL1 INTS1 KIAA2013 SLC27A4 CMTR1 PRKCSH
ANKRD52 IRF2BP1 OGDH DENND11 REPIN1 UNC93B1 VARS1 PFKL NPM3 CDIPT MARK2 GIT1 SF3A1 ADCY3 IMPDH1 UBE2M HSF1 SMG5 TTYH3 HOXD13 STK11 CEP170B MYBBP1A CCDC71 PYGB
MICALL1 STUB1 USP19 HYOU1 ZNF865 RAPGEF1 UBA1 ZNF316 PTPA ISY1-RAB43 TBC1D10B FBXL19 SLC38A10 NUCB1 ESRRA CLUH ARHGEF2 GRAMD4 PGAP6 SLC45A2 PSMD3 RNF187 INHBA CD276 BSG
PPP6R1 DNM2 ATP6AP1 CYTH3 HMGXB3 FAM53B GTF3C1 GRK6 ZNF787 U2AF2 MAGEA4 PKN1 ELK1 MBD3 KHSRP EIF4H CANT1 AP3D1 MYBL2 DDB1 ATXN2L TPD52L2 SLC7A1 IQCE FKBP4
RAB1B HDLBP SH3GL1 EIF3C TAOK2 FBRS SZRD1 SND1 EIF3B GNB1 RNPEP EEF2 ATP1A1 MRPL12 AP1B1 SBF1 RANGAP1 ANAPC2 SLC4A2 CERS2 CHCHD10 RAB3IL1 TRAF7 SMARCD2 PIM3
MOGS SEPTIN9 NCLN MKRN1 SH3BP5L SELENON NDUFB2 NACC1 P4HB GCN1 GATAD2A TRIP6 ITPK1 BACE2 E2F1 MAZ STIP1 RPS2P5 IGSF3 EEF1G POLG ZNF598 MAN2B1 MGAT4B PRKD3
PPP1R14B VPS51 TTLL12 INO80E CTDNEP1 PES1 IRAK1 BLTP2 CENPB BAG6 UBTF LMNB2 UBE2Z CPTP GRN LONP1 CDK2 HNRNPUL2-BSCL2 RPTOR TBC1D9B MAP2K2 WDR5 LIF TSSK5P ZNF777
MRPS33 CTSD RPS2 UPF1 ALYREF CORO1B DDX54 GSK3A ARF3 GPAT4 TBC1D16 RNF40 PPP1R9B CLCN7 HPS6 NOC2L USF2 ZNF512B NPLOC4 PNPLA6 PSAP S100A1 TATDN2 BTBD2 SLC1A5
DVL1 CLPTM1 CDC37 SDF4 XRCC5 CDK16 SPATS1 DUS1L INCENP PPIF RAB5C INPPL1 CAPN15 TRIM28 ATP6V0C POLD1 EIF4G1 NOP9 RAB38 GRINA MGAT1 PKM RPL8 AP2M1 H2AX
GNS TMEM259 AP1S1 TELO2 NEURL4 STRN4 RAVER1 GIPC1 PLEKHM2 GANAB ABCD1 FRG2DP PLOD3 PRRC2A RNF167 GDF15 CHMP4B DHX37 PHC2 PHRF1 ABR ZDHHC5 SENP3 CARM1 SLC2A4RG
